GO term: negative regulation of cellular response to testosterone stimulus
Species: Gallus gallus
Database: Gene Ontology annotations
Description: Any process that stops, prevents or reduces the frequency, rate or extent of cellular response to testosterone stimulus.
Identifier: GO:2000655
Parent terms: is a negative regulation of cellular process; is a negative regulation of response to stimulus; is a regulation of cellular response to testosterone stimulus
Regulates: negatively regulates cellular response to testosterone stimulus
Aspect: biological process
Evidence codes: IEA electronic annotation

Genes annotated directly (1):
- SIRT1 (sirtuin 1): involved in, IEA
